myopodia present WBPhenotype:0001932
Caenorhabditis elegans, WormEnrichr library Phenotypes WormBase 2018

Set type: genes associated with a phenotype

Genes (12):
soc-2, sem-5, pat-4, pat-6, lam-2, let-60, unc-52, egl-15, lam-1, ptp-2, epi-1, pat-2
